Organism: Mus musculus
Source: miEAA, miRWalk Organs mature

microRNAs (8):
- mmu-miR-141-3p
- mmu-miR-17-5p
- mmu-miR-27b-3p
- mmu-miR-200b-3p
- mmu-miR-200a-3p
- mmu-miR-128-3p
- mmu-miR-155-5p
- mmu-miR-429-3p

microRNA set: Epithelial Cells
